mmu-miR-12193-5p
Mus musculus, DIANA-TarBase v9

Targets supported by HITS-CLIP (29):
Anp32e Cds2 Chd7 Cnep1r1 Dnajc13 Dpp8 Eef2 Hdac7 Itk Lrp8 Nedd4 Nelfe Notch2 Pcif1 Peg3 Pnrc2 Prkar2a Prpf39 Rfwd3 Scaf1 Snapc2 Srpk1 Tgfbr1 Tnks2 Trpv3
Ube2b Vasp Wbp1l Zfp770
